Organism: Homo sapiens
Source: Enrichr library DSigDB
Set type: genes related to a drug: targets, kinase assay hits, perturbation signatures and literature links
Resource: http://tanlab.ucdenver.edu/DSigDB/DSigDBv1.0/

Genes (83):
- ABCG2 (ATP binding cassette subfamily G member 2 (JR blood group))
- ACKR5 (atypical chemokine receptor 5)
- ADIPOQ (adiponectin, C1Q and collagen domain containing)
- ALB (albumin)
- ALDH1A1 (aldehyde dehydrogenase 1 family member A1)
- ATAD5 (ATPase family AAA domain containing 5)
- ATXN2 (ataxin 2)
- BAG3 (BAG cochaperone 3)
- BCL2 (BCL2 apoptosis regulator)
- BCL2L1 (BCL2 like 1)
- BCL2L11 (BCL2 like 11)
- BIRC2 (baculoviral IAP repeat containing 2)
- BIRC3 (baculoviral IAP repeat containing 3)
- CASP3 (caspase 3)
- CASP8 (caspase 8)
- CBX1 (chromobox 1)
- CCL2 (C-C motif chemokine ligand 2)
- CCND1 (cyclin D1)
- CDK1 (cyclin dependent kinase 1)
- CFLAR (CASP8 and FADD like apoptosis regulator)
- CHUK (component of inhibitor of nuclear factor kappa B kinase complex)
- CREBBP (CREB binding lysine acetyltransferase)
- CSF2 (colony stimulating factor 2)
- CXCL8 (C-X-C motif chemokine ligand 8)
- DRD1 (dopamine receptor D1)
- EFEMP1 (EGF-like fibulin extracellular matrix protein 1)
- EGR1 (early growth response 1)
- EHMT2 (euchromatic histone lysine methyltransferase 2)
- EP300 (EP300 lysine acetyltransferase)
- ERBB2 (erb-b2 receptor tyrosine kinase 2)
- FADD (Fas associated via death domain)
- FAM168A (family with sequence similarity 168 member A)
- FTH1 (ferritin heavy chain 1)
- GLS (glutaminase)
- HAX1 (HCLS1 associated protein X-1)
- HDAC1 (histone deacetylase 1)
- HMGB1 (high mobility group box 1)
- HMOX1 (heme oxygenase 1)
- HSPA9 (heat shock protein family A (Hsp70) member 9)
- ICAM1 (intercellular adhesion molecule 1)
- IFNG (interferon gamma)
- IGF2 (insulin like growth factor 2)
- IKBKB (inhibitor of nuclear factor kappa B kinase subunit beta)
- IL10 (interleukin 10)
- IL18 (interleukin 18)
- IL1B (interleukin 1 beta)
- IL33 (interleukin 33)
- IL6 (interleukin 6)
- INSR (insulin receptor)
- KAT2A (lysine acetyltransferase 2A)
- MAPK8 (mitogen-activated protein kinase 8)
- MAPKAPK2 (MAPK activated protein kinase 2)
- MIR146A (microRNA 146a)
- MIR200C (microRNA 200c)
- MIR21 (microRNA 21)
- MITF (melanocyte inducing transcription factor)
- NCR1 (natural cytotoxicity triggering receptor 1)
- NFKB1 (nuclear factor kappa B subunit 1)
- NFKB2 (nuclear factor kappa B subunit 2)
- NFKBIA (NFKB inhibitor alpha)
- NR4A2 (nuclear receptor subfamily 4 group A member 2)
- PARP1 (poly(ADP-ribose) polymerase 1)
- PTGER1 (prostaglandin E receptor 1)
- PTGS2 (prostaglandin-endoperoxide synthase 2)
- RELA (RELA proto-oncogene, NF-kB subunit)
- RGS4 (regulator of G protein signaling 4)
- S100B (S100 calcium binding protein B)
- SELE (selectin E)
- SIRT1 (sirtuin 1)
- SLC39A8 (solute carrier family 39 member 8)
- STAT3 (signal transducer and activator of transcription 3)
- STK33 (serine/threonine kinase 33)
- STS (steroid sulfatase)
- TDP1 (tyrosyl-DNA phosphodiesterase 1)
- TERT (telomerase reverse transcriptase)
- TINF2 (TERF1 interacting nuclear factor 2)
- TJP1 (tight junction protein 1)
- TLR4 (toll like receptor 4)
- TNF (tumor necrosis factor)
- TP53 (tumor protein p53)
- VCAM1 (vascular cell adhesion molecule 1)
- VDR (vitamin D receptor)
- XIAP (X-linked inhibitor of apoptosis)

Set: bay 11-7082 CTD 00003959
